Organism: Bos taurus
Source: Gene Ontology annotations
Aspect: cellular component
Evidence codes: IBA biological aspect of ancestor; IEA electronic annotation; ISS sequence or structural similarity

Genes annotated directly (12):
- CCSAP: is active in, IBA
- HASPIN (histone H3 associated protein kinase): located in, IEA; ISS
- HEPACAM2 (HEPACAM family member 2): is active in, IBA | located in, ISS; IEA
- KIF2A (kinesin family member 2A): located in, IEA | is active in, IBA
- MAD2L2 (mitotic arrest deficient 2 like 2): located in, IEA; ISS
- MAPRE1 (microtubule associated protein RP/EB family member 1): colocalizes with, ISS | located in, IEA
- MYC (MYC proto-oncogene, bHLH transcription factor): located in, ISS
- MZT2B: is active in, IBA | located in, ISS; IEA
- SAC3D1 (SAC3 domain containing 1): is active in, IBA
- SPICE1: is active in, IBA | located in, ISS; IEA
- TPX2 (TPX2 microtubule nucleation factor): located in, IEA; ISS
- TUBG2 (tubulin gamma 2): is active in, IBA

Genes annotated directly: located in, IEA (126):
- A0A3Q1MUD5
- A0ABI0P0X3
- ACOT13 (acyl-CoA thioesterase 13)
- AFG2A (AFG2 AAA ATPase homolog A)
- AGBL5 (AGBL carboxypeptidase 5)
- AKT1 (AKT serine/threonine kinase 1)
- ANAPC5 (anaphase promoting complex subunit 5)
- ANAPC7 (anaphase promoting complex subunit 7)
- ANKRD53 (ankyrin repeat domain 53)
- ARHGEF2 (Rho/Rac guanine nucleotide exchange factor 2)
- ARL2BP (ADP ribosylation factor like GTPase 2 binding protein)
- ARL3 (ADP ribosylation factor like GTPase 3)
- ARL8B (ADP ribosylation factor like GTPase 8B)
- ASPM
- ATAT1 (alpha tubulin acetyltransferase 1)
- AURKB (aurora kinase B)
- AURKC (aurora kinase C)
- BCL2L10 (BCL2 like 10)
- BIRC5 (baculoviral IAP repeat containing 5)
- BUB1B (BUB1 mitotic checkpoint serine/threonine kinase B)
- CALM (calmodulin-like)
- CAPN6 (calpain 6)
- CCDC69 (coiled-coil domain containing 69)
- CDC42 (cell division cycle 42)
- CDC6 (cell division cycle 6)
- CDK1 (cyclin dependent kinase 1)
- CEP170 (centrosomal protein 170)
- CHAMP1 (chromosome alignment maintaining phosphoprotein 1)
- CLASP1 (cytoplasmic linker associated protein 1)
- CLASP2 (cytoplasmic linker associated protein 2)
- CLTA (clathrin light chain A)
- CRMP1 (collapsin response mediator protein 1)
- CSNK1D (casein kinase 1 delta)
- CTDP1 (CTD phosphatase subunit 1)
- DCTN1 (dynactin subunit 1)
- DCTN3 (dynactin subunit 3)
- DIDO1 (death inducer-obliterator 1)
- DYNLT1 (dynein light chain Tctex-type 1)
- E4F1 (E4F transcription factor 1)
- ECT2 (epithelial cell transforming 2)
- EFHC1 (EF-hand domain containing 1)
- EML3 (EMAP like 3)
- EML4 (EMAP like 4)
- ENKD1 (enkurin domain containing 1)
- F1MV39
- FBXO5 (F-box protein 5)
- FLCN (folliculin)
- HAUS1 (HAUS augmin like complex subunit 1)
- HAUS3 (HAUS augmin like complex subunit 3)
- HMMR (hyaluronan mediated motility receptor)
- HSPA2 (heat shock protein family A (Hsp70) member 2)
- HSPB1 (heat shock protein family B (small) member 1)
- INCENP (inner centromere protein)
- INO80 (INO80 complex ATPase subunit)
- JTB (jumping translocation breakpoint)
- KATNAL1 (katanin catalytic subunit A1 like 1)
- KATNAL2 (katanin catalytic subunit A1 like 2)
- KATNB1 (katanin regulatory subunit B1)
- KBTBD8 (kelch repeat and BTB domain containing 8)
- KIF11 (kinesin family member 11)
- KIF14 (kinesin family member 14)
- KIF15 (kinesin family member 15)
- KIF16B (kinesin family member 16B)
- KIF18A (kinesin family member 18A)
- KIF18B (kinesin family member 18B)
- KIF20B (kinesin family member 20B)
- KIF23 (kinesin family member 23)
- KIFC1 (kinesin family member C1)
- KLHL21 (kelch like family member 21)
- KLHL22 (kelch like family member 22)
- KLHL42 (kelch like family member 42)
- LATS1 (large tumor suppressor kinase 1)
- LATS2 (large tumor suppressor kinase 2)
- LEMD2 (LEM domain nuclear envelope protein 2)
- LIMK2 (LIM domain kinase 2)
- LOC132343308
- LSM14A (LSM14A mRNA processing body assembly factor)
- MAD1L1 (mitotic arrest deficient 1 like 1)
- MAP2K5 (mitogen-activated protein kinase kinase 5)
- MAPK1 (mitogen-activated protein kinase 1)
- MICAL3 (microtubule associated monooxygenase, calponin and LIM domain containing 3)
- MMS19 (MMS19 homolog, cytosolic iron-sulfur assembly component)
- NDE1 (nudE neurodevelopment protein 1)
- NDEL1 (nudE neurodevelopment protein 1 like 1)
- NEDD9 (neural precursor cell expressed, developmentally down-regulated 9)
- NME7 (NME/NM23 family member 7)
- NR3C1 (nuclear receptor subfamily 3 group C member 1)
- NUDC (nuclear distribution C, dynein complex regulator)
- NUP85 (nucleoporin 85)
- NUSAP1
- PAFAH1B1 (platelet activating factor acetylhydrolase 1b regulatory subunit 1)
- PARP4 (poly(ADP-ribose) polymerase family member 4)
- PIN4 (peptidylprolyl cis/trans isomerase, NIMA-interacting 4)
- PKHD1 (PKHD1 ciliary IPT domain containing fibrocystin/polyductin)
- PRC1 (protein regulator of cytokinesis 1)
- PRPF19 (pre-mRNA processing factor 19)
- PSRC1 (proline and serine rich coiled-coil 1)
- RAB24 (RAB24, member RAS oncogene family)
- RACGAP1 (Rac GTPase activating protein 1)
- RB1 (RB transcriptional corepressor 1)
- RGS14 (regulator of G protein signaling 14)
- RIF1 (replication timing regulatory factor 1)
- RMDN1 (regulator of microtubule dynamics 1)
- RMDN2 (regulator of microtubule dynamics 2)
- RMDN3 (regulator of microtubule dynamics 3)
- RPS3 (ribosomal protein S3)
- SACK1D (scaffolding CK1 anchoring protein D)
- SBDS (SBDS ribosome maturation factor)
- SEPTIN2 (septin 2)
- SEPTIN6 (septin 6)
- SEPTIN7 (septin 7)
- SHCBP1
- SHCBP1L
- SIRT2 (sirtuin 2)
- SKA1
- SKA2
- SKA3
- SNCG (synuclein gamma)
- SPAG8 (sperm associated antigen 8)
- SPECC1L (sperm antigen with calponin homology and coiled-coil domains 1 like)
- TBCK (TBC1 domain containing kinase)
- TPPP (tubulin polymerization promoting protein)
- TPR (translocated promoter region, nuclear basket protein)
- TTC23L (tetratricopeptide repeat domain 23 like)
- UNC119 (unc-119 lipid binding chaperone)
- ZW10 (zw10 kinetochore protein)

Genes annotated directly: is active in, IBA | located in, IEA (6):
- CLTC (clathrin heavy chain)
- KATNA1 (katanin catalytic subunit A1)
- MZT1
- SPAST (spastin)
- TUBG1 (tubulin gamma 1)
- KIF2B (kinesin family member 2B)

Genes annotated directly: located in, ISS; IEA (11):
- AFG2B (AFG2 AAA ATPase homolog B)
- ANXA11 (annexin A11)
- CDC27 (cell division cycle 27)
- CSNK1A1 (casein kinase 1 alpha 1)
- CYLD (CYLD lysine 63 deubiquitinase)
- DCUN1D5 (defective in cullin neddylation 1 domain containing 5)
- ERCC2 (ERCC excision repair 2, TFIIH core complex helicase subunit)
- KIF20A (kinesin family member 20A)
- MAP1S (microtubule associated protein 1S)
- PLK1 (polo like kinase 1)
- SEPTIN12 (septin 12)

Further genes annotated to more specific terms (144):
PGRMC1, HECW2, KAT5, BRCC3, KANSL3, CUL3, GOLGA2, SLC25A5, SPAG5, TRAPPC14, UBXN2B, RTRAF, MCRS1, HAUS4, ABRAXAS2, AAAS, SMC3, TUBB1, DIAPH3, RALBP1, CEP44, HAUS6, BBLN, PKP4, UXT,
CTNNB1, UNC119B, FBF1, NEDD1, KNSTRN, MAP10, FAM110A, CCDC117, KIF3B, GSK3B, NIN, CFAP53, NUP62, RAD21, CENPE, BCCIP, CDC16, CHMP5, INPPL1, UMOD, MAPRE3, CENPF, TOPORS, ALPK1, PKD2,
FAM161A, STAG2, TUBGCP3, TUBB4A, CSPP1, CHMP6, KASH5, TOPBP1, NCOR1, CHMP3, STAG1, TUBGCP6, GIT1, ODF2, PPP2CA, CEP63, TUBB, TMEM201, RAE1, TBCCD1, MISP, TTC28, ESPL1, CEP85, POC1B,
AURKA, HAUS7, MAPKBP1, DYNC1LI1, A0A3Q1MR28, TADA3, YPEL5, TTL, PLK5, POC1A, CEP95, CEP295, CEP89, CALM2, VPS4A, CDC25B, CKAP5, DDX11, HSF1, CHMP4A, KIFAP3, VPS4B, CHMP4C, NEK2, CAMSAP1,
CHMP1B, TUBGCP5, MAPRE2, F1MFW0, KNTC1, CKAP2L, TUBB3, NSMCE1, DYNC1I1, AUNIP, RASSF1, CEP19, HDAC3, CENPV, TUBGCP4, CDC14A, CNTRL, TPT1, DYNLL1, MAPK15, LUZP1, CETN1, GNAI1, PPP2CB, KIF3C,
CEP57, SPDL1, WDR62, TUBGCP2, NEK6, CEP250, BIRC6, WNK1, DYNC2I1, CEP104, CIAO1, GEM, EML1, CDC14B, SPOUT1, MTCL1, NEK7, EML2, TADA2A

GO term: spindle
The array of microtubules and associated molecules that forms between opposite poles of a eukaryotic cell during mitosis or meiosis and serves to move the duplicated chromosomes apart.
Identifier: GO:0005819
Parent terms: is a intracellular membraneless organelle; part of microtubule cytoskeleton
Child terms with annotated genes: spindle pole (131); aster (5); spindle microtubule (56); spindle midzone (25); MMXD complex (4); mitotic spindle (99); meiotic spindle (13)
